negative regulation of supramolecular fiber organization (GO:1902904)
Homo sapiens, miEAA, GO Annotations indirect mature

microRNAs (85):
hsa-let-7b-5p, hsa-miR-105-5p, hsa-miR-106a-3p, hsa-miR-106a-5p, hsa-miR-106b-5p, hsa-miR-10a-5p, hsa-miR-1297, hsa-miR-130a-3p, hsa-miR-130b-3p, hsa-miR-130b-5p, hsa-miR-142-5p, hsa-miR-149-5p, hsa-miR-151a-5p, hsa-miR-15a-5p, hsa-miR-15b-5p, hsa-miR-16-5p, hsa-miR-17-5p, hsa-miR-1914-5p, hsa-miR-195-5p, hsa-miR-205-5p, hsa-miR-20a-5p, hsa-miR-20b-5p, hsa-miR-25-3p, hsa-miR-26a-5p, hsa-miR-26b-5p,
hsa-miR-301a-3p, hsa-miR-301b-3p, hsa-miR-3064-3p, hsa-miR-32-3p, hsa-miR-320a-3p, hsa-miR-324-3p, hsa-miR-331-3p, hsa-miR-338-5p, hsa-miR-33a-3p, hsa-miR-33a-5p, hsa-miR-340-5p, hsa-miR-3609, hsa-miR-365a-3p, hsa-miR-365b-3p, hsa-miR-3666, hsa-miR-3667-3p, hsa-miR-3671, hsa-miR-3692-3p, hsa-miR-424-5p, hsa-miR-4272, hsa-miR-4295, hsa-miR-4307, hsa-miR-4436b-5p, hsa-miR-4465, hsa-miR-448,
hsa-miR-4524a-5p, hsa-miR-4524b-5p, hsa-miR-454-3p, hsa-miR-4796-3p, hsa-miR-497-5p, hsa-miR-503-5p, hsa-miR-5089-3p, hsa-miR-519a-3p, hsa-miR-519b-3p, hsa-miR-519c-3p, hsa-miR-519d-3p, hsa-miR-526b-3p, hsa-miR-548ah-5p, hsa-miR-5590-3p, hsa-miR-5697, hsa-miR-580-3p, hsa-miR-587, hsa-miR-607, hsa-miR-6074, hsa-miR-615-3p, hsa-miR-625-3p, hsa-miR-646, hsa-miR-6509-3p, hsa-miR-6509-5p, hsa-miR-6734-3p,
hsa-miR-6801-3p, hsa-miR-6810-3p, hsa-miR-6826-3p, hsa-miR-6838-5p, hsa-miR-6868-3p, hsa-miR-7853-5p, hsa-miR-802, hsa-miR-877-5p, hsa-miR-92a-3p, hsa-miR-93-5p
